Organism: Homo sapiens
Source: ChEA3 tissue library, hematopoietic
Content: genes co-expressed with the factor in samples of this tissue

Co-expressed genes (300):
RP11-167P22.5, CTC-535M15.1, PDCL2, MTND4LP25, RP11-1360M22.10, AC007967.3, RP11-640A1.4, OR6F1, AC063976.1, FAHD2P1, RP11-468N14.10, AC000367.1, RP11-95P2.4, AC005105.2, KRT18P32, CFAP61, HNF1B, AC004840.8, VN1R90P, LDB3, HSPA8P17, RP11-162I7.2, PRAMEF32P, HSPA8P20, GUSBP1,
TMIGD1, CTB-14A14.2, RP11-486E2.1, OR51N1P, OR4H12P, PAICSP6, RBMY2HP, RP3-344J20.1, RPS27P12, AP000351.13, WASF5P, TSPY12P, RP11-630H24.4, CTD-3051L14.14, RP11-419L9.1, RP11-756P10.1, RP11-10F11.3, PPP2R2DP1, RP11-44K6.5, RPL31P33, OR8X1P, TRBV26, RP13-75G22.1, ECEL1P3, OR2K2,
RP11-66C24.1, TRIM51G, BPIFA1, PRSS41, ZKSCAN8P2, NR1H5P, ZSWIM5P1, DUX4L51, RP11-635O16.1, C8B, RP11-685B14.3, RP11-598G2.1, OR8B2, CTB-47B8.5, RARRES2P7, OR5B19P, AC004837.3, BICD1, KRT8P47, SLC25A18P1, AL590762.7, CYSTM1, OR4A12P, RP11-157K17.5, LYPLA1P1,
CTB-49A3.1, ANKRD20A10P, PTPRR, EDDM3A, RP11-331H2.3, AC009947.5, IRX1P1, UGT1A4, AC000077.2, SPACA4, OR2T10, RP11-63N3.2, KCNA4, SYNDIG1L, MTND4P1, BAGE2, PKD1L3, OR2T12, TTTY25P, RP11-572M11.2, GAPDHP56, LMOD3, RP11-20B24.3, CTD-3051L14.13, RFX4,
CADPS, GUCY2GP, OR4X2, THADA, VN1R11P, AC139712.2, RP11-304C12.4, VIM2P, ALOX15P2, MACO1, AKAIN1, CTD-2619J13.1, AC138035.3, PCDHB17P, OR2B3, MTND2P29, MT4, CTBP2P1, PBX2P1, C3orf36, MTCO1P31, TMEM232, BOLA3P1, ADGRA1, RP11-989E6.13,
RP11-545A16.3, KLF18, CTD-2350C19.5, MTND2P14, PROP1, AC004899.3, RP11-573D15.1, SS18L2P2, SAMD4A, TAS2R60, ZNF648, PLA2G2C, RP11-787D11.1, CR392000.1, HMGN2P16, RP13-395E19.2, NEK2P2, MGAT4D, CD200R1L, MRPS5P3, RP11-163O19.11, RP11-189G24.2, CHCHD2P1, TOGARAM2, TRIM13,
OTOP3, OR7E2P, AC062016.1, RP11-857B24.2, RP11-618M23.1, KCNB1, C1DP3, RP1-253B10.1, RPL23AP94, ALKBH6, EXTL2P1, DZIP1, RP11-756P10.7, RCC2P6, CTD-2119L1.1, OTOR, C2orf78, PABPC5, CSN3, AC104389.32, GPSM3, CDIPTOSP, GLRA3, GAPDHP49, AGGF1P4,
APOOP2, CLDN3, SLC28A1, RP11-3J11.1, CD28, RP11-313E19.1, OFD1P10Y, IFNL2, DNAH6, IAPP, FUCA1P1, CTC-459F4.7, KCNF1, AC092578.1, RP11-126O22.3, PRSS22, TMEM221, DEFB105A, MARK2P11, CACNB4, AC004980.9, SUPT4H1P2, TEX101, ABCB11, AC006987.6,
RP11-556I14.3, RP11-648M2.1, STMP1, PLEKHA5, DEPDC4, RPL36AP29, ASB5, KRT18P40, XPO6P1, KCNA7, RP11-547L9.1, ZNF670-ZNF695, TRAPPC12, NF1P4, TPTE2P3, SLC17A2, ERLEC1, RP11-557F20.2, FAM74A3, ANKRD26P2, RP3-419C19.3, HMGN2P36, CYP2AC1P, PACRGL, S100A12,
SVOP, XXYAC-YM21GA2.1, RP11-601I15.1, GAPDHP17, SULT6B1, RP11-580J4.1, DPF3, POTEI, AC016717.1, MTCO1P25, AC013470.6, DNAJB3P, PGBD2, CNGA3, RP11-864N7.1, MTCYBP11, ZNF43, CERS3, HIF1AP1, RP11-231C14.8, FAM166AP5, DGAT2, PDZRN3, STOML1, CT476828.20,
CYP1D1P, PRAMEF20, SPANXN5, DAZAP2P1, ISCA1P3, POTEC, FAM177A1P1, EFCAB3, CNTNAP3B, CHST12, AOPEP, GIP, DEFB110, ZNF69, SCART1, FRMPD4, RPS2P25, SEMA3E, TRIM53AP, RP11-191A15.2, RP11-522B15.1, RPL6P21, TRABD2B, AC009502.1, HOXC13,
SAMD1, TMEM212, OR2A9P, AC087651.2, TSPAN19, YTHDF1P1, CTD-2298J14.1, SLC13A4, MTND5P25, CTD-3105H18.14, MTA3, SLC5A4P1, CHCHD2P3, RP11-12A20.7, RP5-837M10.1, NACAP5, ABCA9, SCD5, SYT12, GCNT3, RND1, EIF3KP2, RP11-126O22.4, PHYHIP, TRIM49B

Transcription factor: ZNF385B (zinc finger protein 385B)
